GO term: maltose catabolic process
Species: Rattus norvegicus
Database: Gene Ontology annotations
Description: The chemical reactions and pathways resulting in the breakdown of the disaccharide maltose (4-O-alpha-D-glucopyranosyl-D-glucopyranose).
Identifier: GO:0000025
Synonyms: malt sugar catabolic process; malt sugar catabolism; maltose breakdown; maltose degradation
Parent terms: is a maltose metabolic process; is a disaccharide catabolic process
Aspect: biological process
Evidence codes: ISO sequence orthology

Genes annotated directly (1):
- Mgam (maltase-glucoamylase): involved in, ISO
